Set: KISS1
Organism: Homo sapiens
Source: Harmonizome dataset MSigDB Cancer Gene Co-expression Modules
Set type: co-expressed gene
Association: gene-gene associations by co-expression of genes across collections of microarray samples
Measurement: gene expression by microarray or RNA-seq
KiSS-1 metastasis-suppressor. This gene is a metastasis suppressor gene that suppresses metastases of melanomas and breast carcinomas without affecting tumorigenicity. The encoded protein may inhibit chemotaxis and invasion and thereby attenuate metastasis in malignant melanomas. Studies suggest a putative role in the regulation of events downstream of cell-matrix adhesion, perhaps involving cytoskeletal reorganization. A protein product of this gene, kisspeptin, stimulates gonadotropin-releasing hormone (GnRH)-induced gonadotropin secretion and regulates the pubertal activation of GnRH nuerons. A polymorphism in the terminal exon of this mRNA results in two protein isoforms. An adenosine present at the polymorphic site represents the third position in a stop codon. When the adenosine is absent, a downstream stop codon is utilized and the encoded protein extends for an additional seven amino acid residues. [provided by RefSeq, Mar 2012] (NCBI Entrez Gene Database, 3814)
Link: http://www.broadinstitute.org/gsea/msigdb/cards/GNF2_KISS1

Genes (48):
ADAM12 ALPP CAPN6 CDKN1C CRH CRIM1 CSH1 CYP19A1 EBI3 EGFL6 EGFR ENDOU FBN2 GCM1 GDF15 GH2 HSD17B1 HSD3B1 IGFBP1 INSL4 KISS1 LEP LGALS13 LGALS14 MAFF
MAN1C1 MMP11 PAGE4 PAPPA PAPPA2 PLAC1 PLAC4 PSG1 PSG2 PSG3 PSG4 PSG5 PSG6 PSG7 PSG9 RHOBTB1 SEMA3B SLC16A4 SVEP1 TAC3 TFAP2A TIMP2 VGLL1
